SPATA2
Homo sapiens, miEAA, miRTarBase mature

microRNAs (127):
hsa-let-7d-5p, hsa-miR-101-3p, hsa-miR-106a-3p, hsa-miR-1227-3p, hsa-miR-1237-5p, hsa-miR-1249-5p, hsa-miR-1251-3p, hsa-miR-1255a, hsa-miR-1255b-5p, hsa-miR-1273h-5p, hsa-miR-1277-3p, hsa-miR-1277-5p, hsa-miR-130b-3p, hsa-miR-1324, hsa-miR-144-3p, hsa-miR-1468-3p, hsa-miR-149-3p, hsa-miR-16-5p, hsa-miR-185-5p, hsa-miR-186-3p, hsa-miR-190a-3p, hsa-miR-191-5p, hsa-miR-1914-3p, hsa-miR-196a-5p, hsa-miR-197-3p,
hsa-miR-19a-3p, hsa-miR-19b-3p, hsa-miR-2114-3p, hsa-miR-302b-5p, hsa-miR-302d-5p, hsa-miR-3065-5p, hsa-miR-30b-3p, hsa-miR-3148, hsa-miR-3179, hsa-miR-3180, hsa-miR-3180-3p, hsa-miR-3184-5p, hsa-miR-3196, hsa-miR-32-5p, hsa-miR-3200-5p, hsa-miR-3202, hsa-miR-330-3p, hsa-miR-3529-3p, hsa-miR-362-5p, hsa-miR-3646, hsa-miR-3662, hsa-miR-3689a-3p, hsa-miR-3689b-3p, hsa-miR-3689c, hsa-miR-380-5p,
hsa-miR-3944-5p, hsa-miR-423-5p, hsa-miR-4253, hsa-miR-4270, hsa-miR-4287, hsa-miR-4306, hsa-miR-4311, hsa-miR-4441, hsa-miR-4469, hsa-miR-4476, hsa-miR-4488, hsa-miR-450b-5p, hsa-miR-4524a-3p, hsa-miR-4534, hsa-miR-4539, hsa-miR-4644, hsa-miR-4645-3p, hsa-miR-4682, hsa-miR-4685-3p, hsa-miR-4688, hsa-miR-4697-5p, hsa-miR-4698, hsa-miR-4713-3p, hsa-miR-4713-5p, hsa-miR-4715-3p,
hsa-miR-4724-5p, hsa-miR-4728-5p, hsa-miR-4733-5p, hsa-miR-4766-3p, hsa-miR-4780, hsa-miR-4785, hsa-miR-4802-5p, hsa-miR-486-3p, hsa-miR-488-5p, hsa-miR-500b-5p, hsa-miR-5011-5p, hsa-miR-5187-5p, hsa-miR-5192, hsa-miR-5194, hsa-miR-548b-3p, hsa-miR-548p, hsa-miR-563, hsa-miR-581, hsa-miR-620, hsa-miR-623, hsa-miR-629-3p, hsa-miR-651-3p, hsa-miR-651-5p, hsa-miR-6515-5p, hsa-miR-656-3p,
hsa-miR-6738-5p, hsa-miR-6743-5p, hsa-miR-6754-5p, hsa-miR-6757-5p, hsa-miR-6779-5p, hsa-miR-6780a-5p, hsa-miR-6780b-3p, hsa-miR-6785-5p, hsa-miR-6797-5p, hsa-miR-6799-5p, hsa-miR-6805-5p, hsa-miR-6816-5p, hsa-miR-6823-3p, hsa-miR-6862-5p, hsa-miR-6867-3p, hsa-miR-6871-5p, hsa-miR-6876-5p, hsa-miR-6881-3p, hsa-miR-6883-5p, hsa-miR-7-5p, hsa-miR-7106-5p, hsa-miR-7113-3p, hsa-miR-8065, hsa-miR-8082, hsa-miR-877-3p,
hsa-miR-887-3p, hsa-miR-93-5p
